Organism: Homo sapiens
Source: Harmonizome dataset GeneSigDB Published Gene Signatures
Set type: PubMedID
Association: gene-PubMedID associations by PubMedID of publication reporting gene signature
Measurement: association by data aggregation

Genes (16):
- MIR100 (microRNA 100)
- MIR214 (microRNA 214)
- MIR199A1 (microRNA 199a-1)
- MIR302D (microRNA 302d)
- MIR141 (microRNA 141)
- MIR342 (microRNA 342)
- MIR125A (microRNA 125a)
- MIR27A (microRNA 27a)
- MIR199A2 (microRNA 199a-2)
- MIR145 (microRNA 145)
- MIR150 (microRNA 150)
- MIR200B (microRNA 200b)
- MIR199B (microRNA 199b)
- MIR139 (microRNA 139)
- MIR195 (microRNA 195)
- MIR125B1 (microRNA 125b-1)

Set: 20103675-Table1b
Study: PMID:20103675
Link: http://genesigdb.org/genesigdb/signaturedetail.jsp?signatureId=20103675-Table1b
